microRNA set: Lupus Erythematosus Systemic
Species: Homo sapiens
Database: miEAA, miRWalk Diseases mature

microRNAs (7):
hsa-miR-125a-5p hsa-miR-146a-5p hsa-miR-126-3p hsa-miR-569 hsa-miR-148a-3p hsa-miR-98-5p hsa-miR-21-5p
